Compound: JP147
Species: Homo sapiens
Database: Probes & Drugs

Targets (4):
- PPARG (peroxisome proliferator activated receptor gamma): biochemical pActivity 6.02
- RXRA (retinoid X receptor alpha): biochemical pActivity 7.02
- RXRB (retinoid X receptor beta): biochemical pActivity 6.84
- RXRG (retinoid X receptor gamma): biochemical pActivity 6.44
